Relations of Homo sapiens ABT1 in curated interaction databases, through Pathway Commons

ABT1 interacts with AATF (BioGRID) [PMID 33961781]; ADAMTS1 (BioGRID) [PMID 33961781]; AMER1 (BioGRID) [PMID 33961781]; ANKRD28 (BioGRID) [PMID 33961781]; ANKS3 (BioGRID) [PMID 33961781]; APOBEC3B (BioGRID) [PMID 33961781]; APOBEC3C (BioGRID) [PMID 33961781]; APOBEC3D (BioGRID) [PMID 33961781]; APOBEC3F (BioGRID) [PMID 33961781]; APP (BioGRID) [PMID 21244100]; ARK2N (BioGRID) [PMID 33961781]; ASCC2 (BioGRID) [PMID 33961781]; ASCC3 (BioGRID) [PMID 33961781]; BLM (BioGRID) [PMID 33961781]; BMS1 (BioGRID) [PMID 33961781]; BOP1 (BioGRID) [PMID 33961781]; BRD4 (BioGRID) [PMID 32416067]; BRIX1 (BioGRID) [PMID 33961781]; BUD13 (BioGRID) [PMID 33961781]; BYSL (BioGRID) [PMID 35271311]; C7orf50 (BioGRID) [PMID 33961781]; CA10 (IntAct/BioGRID) [PMID 26186194, 28514442, 33961781]; CACNG5 (IntAct/BioGRID) [PMID 28514442, 33961781]; CAND1 (IntAct/BioGRID) [PMID 21145461]; CCDC106 (BioGRID) [PMID 33961781].
ABT1 interacts with CCDC136 (IntAct/BioGRID) [PMID 25416956]; CCDC137 (BioGRID) [PMID 33961781]; CCDC86 (BioGRID) [PMID 33961781]; CD6 (BioGRID) [PMID 33961781]; CDCA7L (IntAct/BioGRID) [PMID 25416956]; CDK12 (BioGRID) [PMID 33961781]; CDKN2AIP (BioGRID) [PMID 33961781]; CEBPZ (BioGRID) [PMID 33961781]; CENPB (BioGRID) [PMID 33961781]; CEP70 (IntAct/BioGRID) [PMID 25416956, 32296183]; CNBP (IntAct/BioGRID) [PMID 28514442]; CSNK2A1 (BioGRID) [PMID 33961781]; CSNK2B (BioGRID) [PMID 33961781, 35271311]; CTCF (BioGRID) [PMID 33961781]; CXXC1 (BioGRID) [PMID 33961781]; DAP3 (BioGRID) [PMID 33961781]; DCAF1 (BioGRID) [PMID 33961781]; DCAF13 (BioGRID) [PMID 29499938]; DCAF5 (BioGRID) [PMID 33961781]; DDX10 (BioGRID) [PMID 33961781]; DDX21 (BioGRID) [PMID 33961781]; DDX24 (BioGRID) [PMID 33961781, 35864588]; DDX27 (BioGRID) [PMID 33961781]; DDX28 (BioGRID) [PMID 33961781]; DDX31 (BioGRID) [PMID 33961781].
ABT1 interacts with DDX47 (BioGRID) [PMID 33961781, 35271311]; DDX49 (BioGRID) [PMID 33961781]; DDX51 (BioGRID) [PMID 33961781]; DDX54 (BioGRID) [PMID 33961781]; DDX55 (BioGRID) [PMID 33961781]; DDX56 (BioGRID) [PMID 33961781]; DGCR8 (BioGRID) [PMID 33961781]; DHX30 (BioGRID) [PMID 33961781]; DHX36 (BioGRID) [PMID 33961781]; DHX57 (BioGRID) [PMID 33961781]; DKC1 (BioGRID) [PMID 33961781]; DNTTIP2 (BioGRID) [PMID 33961781]; DOT1L (BioGRID) [PMID 35850772]; DROSHA (BioGRID) [PMID 33961781]; DVL3 (IntAct/BioGRID) [PMID 32296183]; E4F1 (IntAct/BioGRID) [PMID 28514442, 33961781]; EMD (IntAct/BioGRID) [PMID 25416956, 32296183]; EPB41L4B (BioGRID) [PMID 33961781]; EPB41L5 (BioGRID) [PMID 33961781]; ERAL1 (BioGRID) [PMID 33961781]; ESF1 (BioGRID) [PMID 33961781]; EZH2 (BioGRID) [PMID 27634302]; FAM111A (BioGRID) [PMID 33961781]; FAM120A (BioGRID) [PMID 33961781]; FAM9B (IntAct/BioGRID) [PMID 25416956].
ABT1 interacts with FASTKD2 (BioGRID) [PMID 33961781]; FBL (IntAct/BioGRID) [PMID 29568061]; FGFBP1 (BioGRID) [PMID 33961781]; FOXA1 (BioGRID) [PMID 27926873]; FTSJ3 (BioGRID) [PMID 26344197, 33961781]; FYTTD1 (BioGRID) [PMID 33961781]; GADD45GIP1 (BioGRID) [PMID 33961781]; GAR1 (BioGRID) [PMID 33961781]; GLE1 (BioGRID) [PMID 33961781]; GLYR1 (BioGRID) [PMID 33961781]; GNL2 (BioGRID) [PMID 33961781]; GPATCH4 (BioGRID) [PMID 33961781]; GTPBP10 (BioGRID) [PMID 33961781]; GTPBP4 (BioGRID) [PMID 33961781]; GZF1 (BioGRID) [PMID 33961781]; H1-2 (BioGRID) [PMID 33961781]; H1-4 (BioGRID) [PMID 33961781]; H2AC11 (BioGRID) [PMID 33961781]; H2AC13 (BioGRID) [PMID 33961781]; H2AC15 (BioGRID) [PMID 33961781]; H2AC16 (BioGRID) [PMID 33961781]; H2AC17 (BioGRID) [PMID 33961781]; HDAC6 (IntAct/BioGRID) [PMID 26496610]; HDLBP (BioGRID) [PMID 36244648]; HELZ2 (BioGRID) [PMID 33961781].
ABT1 interacts with HERC5 (BioGRID) [PMID 33961781]; HNF4A (BIND) [PMID 14988562]; HTT (IntAct) [PMID 32814053]; ILF3 (BioGRID) [PMID 33961781]; KANK2 (IntAct) [PMID 32296183]; KBTBD6 (BioGRID) [PMID 33961781]; KBTBD7 (BioGRID) [PMID 33961781]; KIF14 (BioGRID) [PMID 31586073]; KMT2A (BioGRID) [PMID 33961781]; KNOP1 (BioGRID) [PMID 33961781]; KRI1 (BioGRID) [PMID 33961781]; KRR1 (BioGRID) [PMID 26344197, 33961781]; LARP1 (BioGRID) [PMID 33961781]; LARP1B (BioGRID) [PMID 33961781]; LARP7 (BioGRID) [PMID 33961781]; LENG8 (BioGRID) [PMID 33961781]; LIN28A (BioGRID) [PMID 33961781]; LLPH (BioGRID) [PMID 33961781]; LTV1 (BioGRID) [PMID 33961781]; LYAR (BioGRID) [PMID 33961781]; LZTS2 (IntAct/BioGRID) [PMID 25416956]; MAB21L3 (IntAct/BioGRID) [PMID 32296183]; MAGEB2 (BioGRID) [PMID 33961781]; MAP4K4 (BioGRID) [PMID 33961781]; MAX (BIND) [PMID 12808131].
ABT1 interacts with MEN1 (BioGRID) [PMID 35850772]; METTL17 (BioGRID) [PMID 33961781]; MINK1 (BioGRID) [PMID 33961781]; MOV10 (BioGRID) [PMID 33961781]; MPHOSPH10 (BioGRID) [PMID 33961781]; MRM3 (BioGRID) [PMID 33961781]; MRPL11 (BioGRID) [PMID 33961781]; MRPL15 (BioGRID) [PMID 33961781]; MRPL16 (BioGRID) [PMID 33961781]; MRPL23 (BioGRID) [PMID 33961781]; MRPL24 (BioGRID) [PMID 33961781]; MRPL28 (BioGRID) [PMID 33961781]; MRPL3 (BioGRID) [PMID 33961781]; MRPL35 (BioGRID) [PMID 33961781]; MRPL39 (BioGRID) [PMID 33961781]; MRPL4 (BioGRID) [PMID 33961781]; MRPL41 (BioGRID) [PMID 33961781]; MRPL42 (BioGRID) [PMID 33961781]; MRPL45 (BioGRID) [PMID 33961781]; MRPL47 (BioGRID) [PMID 33961781]; MRPL52 (BioGRID) [PMID 33961781]; MRPL57 (BioGRID) [PMID 33961781]; MRPL9 (BioGRID) [PMID 33961781]; MRPS10 (BioGRID) [PMID 33961781]; MRPS11 (BioGRID) [PMID 33961781].
ABT1 interacts with MRPS12 (BioGRID) [PMID 33961781]; MRPS14 (BioGRID) [PMID 33961781]; MRPS15 (BioGRID) [PMID 33961781]; MRPS16 (BioGRID) [PMID 33961781]; MRPS18A (BioGRID) [PMID 33961781]; MRPS18B (BioGRID) [PMID 33961781]; MRPS18C (BioGRID) [PMID 33961781]; MRPS2 (BioGRID) [PMID 33961781]; MRPS21 (BioGRID) [PMID 33961781]; MRPS23 (BioGRID) [PMID 33961781]; MRPS24 (BioGRID) [PMID 33961781]; MRPS25 (BioGRID) [PMID 33961781]; MRPS26 (BioGRID) [PMID 33961781]; MRPS27 (BioGRID) [PMID 33961781]; MRPS31 (BioGRID) [PMID 33961781]; MRPS33 (BioGRID) [PMID 33961781]; MRPS34 (BioGRID) [PMID 33961781]; MRPS35 (BioGRID) [PMID 33961781]; MRPS5 (BioGRID) [PMID 33961781]; MRPS6 (BioGRID) [PMID 33961781]; MRPS7 (BioGRID) [PMID 33961781]; MRPS9 (BioGRID) [PMID 33961781]; MTERF3 (BioGRID) [PMID 33961781]; MYC (BIND/BioGRID) [PMID 12808131, 35013218, 36424410]; MYCN (BioGRID) [PMID 35013218].
ABT1 interacts with NAF1 (IntAct/BioGRID) [PMID 26496610]; NAP1L5 (IntAct/BioGRID) [PMID 26186194, 28514442, 33961781]; NAT10 (BioGRID) [PMID 33961781]; NGDN (BioGRID) [PMID 33961781]; NGRN (BioGRID) [PMID 33961781]; NIFK (BioGRID) [PMID 33961781]; NIP7 (BioGRID) [PMID 33961781]; NISCH (BioGRID) [PMID 33961781]; NKRF (BioGRID) [PMID 33961781]; NMRAL1 (BioGRID) [PMID 31796584]; NOC3L (BioGRID) [PMID 33961781]; NOC4L (BioGRID) [PMID 33961781]; NOL10 (BioGRID) [PMID 33961781]; NOL12 (BioGRID) [PMID 33961781]; NOL6 (BioGRID) [PMID 33961781]; NOL8 (BioGRID) [PMID 33961781]; NOP53 (BioGRID) [PMID 33961781]; NPM1 (BioGRID) [PMID 33961781, 35271311]; NPM3 (BioGRID) [PMID 33961781]; NSA2 (BioGRID) [PMID 33961781]; NSD2 (BioGRID) [PMID 33961781]; NVL (BioGRID) [PMID 33961781]; OASL (BioGRID) [PMID 33961781]; OSBPL1A (BioGRID) [PMID 33961781]; OSBPL3 (BioGRID) [PMID 33961781].
ABT1 interacts with OSBPL6 (BioGRID) [PMID 33961781]; PAK1IP1 (BioGRID) [PMID 33961781]; PATZ1 (BioGRID) [PMID 33961781]; PDCD11 (BioGRID) [PMID 33961781]; PHAX (BioGRID) [PMID 33961781]; PICK1 (IntAct/BioGRID) [PMID 32296183]; PIP5K1A (BioGRID) [PMID 33961781]; PIPSL (BioGRID) [PMID 33961781]; PLEKHA4 (BioGRID) [PMID 31091453]; PNN (BioGRID) [PMID 33961781]; PPAN (BioGRID) [PMID 33961781]; PPP1CC (BioGRID) [PMID 23080069]; PPP6R1 (BioGRID) [PMID 33961781]; PPP6R2 (BioGRID) [PMID 33961781]; PRDM10 (BioGRID) [PMID 33961781]; PRDM15 (BioGRID) [PMID 33961781]; PRDM5 (IntAct/BioGRID) [PMID 28514442, 33961781]; PRKRA (BioGRID) [PMID 33961781]; PRNP (IntAct/BioGRID) [PMID 18482256]; PRP4K (BioGRID) [PMID 33961781]; PRPF4 (IntAct/BioGRID) [PMID 26496610]; PTCD1 (BioGRID) [PMID 33961781]; PTCD3 (BioGRID) [PMID 33961781]; PUM3 (BioGRID) [PMID 33961781]; PURA (BioGRID) [PMID 33961781].
ABT1 interacts with PURB (BioGRID) [PMID 33961781]; PURG (BioGRID) [PMID 33961781]; PYCR3 (BioGRID) [PMID 33961781]; RAB5C (IntAct/BioGRID) [PMID 26496610]; RAF1 (BioGRID) [PMID 36244648]; RARA (BioGRID) [PMID 33961781, 35271311]; RBM19 (BioGRID) [PMID 33961781]; RBM28 (BioGRID) [PMID 33961781]; RBM34 (BioGRID) [PMID 33961781]; RBM4B (BioGRID) [PMID 33961781]; RCC1L (BioGRID) [PMID 33961781]; REXO4 (BioGRID) [PMID 33961781]; RIGI (BioGRID) [PMID 32513696]; RIOK1 (BioGRID) [PMID 21081503]; RIOK2 (BioGRID) [PMID 33961781]; RNF151 (IntAct/BioGRID) [PMID 32296183]; RPF1 (BioGRID) [PMID 33961781]; RPF2 (BioGRID) [PMID 33961781]; RPL10A (BioGRID) [PMID 33961781]; RPL11 (BioGRID) [PMID 33961781]; RPL13 (BioGRID) [PMID 33961781]; RPL13A (BioGRID) [PMID 33961781]; RPL14 (BioGRID) [PMID 33961781]; RPL15 (BioGRID) [PMID 33961781]; RPL17 (BioGRID) [PMID 33961781].
ABT1 interacts with RPL18 (BioGRID) [PMID 33961781]; RPL19 (BioGRID) [PMID 33961781]; RPL23A (BioGRID) [PMID 33961781]; RPL26L1 (BioGRID) [PMID 33961781]; RPL27 (BioGRID) [PMID 33961781]; RPL3 (BioGRID) [PMID 33961781]; RPL30 (BioGRID) [PMID 33961781]; RPL31 (BioGRID) [PMID 33961781]; RPL35 (BioGRID) [PMID 33961781]; RPL36 (BioGRID) [PMID 33961781]; RPL36AL (BioGRID) [PMID 33961781]; RPL37A (BioGRID) [PMID 33961781]; RPL4 (BioGRID) [PMID 33961781]; RPL7A (BioGRID) [PMID 33961781]; RPL7L1 (BioGRID) [PMID 33961781]; RPLP0 (BioGRID) [PMID 33961781]; RPLP2 (BioGRID) [PMID 33961781]; RPP25 (BioGRID) [PMID 33961781]; RPP25L (BioGRID) [PMID 33961781]; RPS10 (BioGRID) [PMID 33961781]; RPS11 (BioGRID) [PMID 35271311]; RPS15 (BioGRID) [PMID 33961781]; RPS16 (BioGRID) [PMID 33961781]; RPS19 (BioGRID) [PMID 33961781]; RPS2 (BioGRID) [PMID 33961781].
ABT1 interacts with RPS3 (BioGRID) [PMID 33961781]; RPS3A (BioGRID) [PMID 33961781]; RPS4Y2 (BioGRID) [PMID 33961781]; RPS5 (BioGRID) [PMID 33961781]; RPS6 (IntAct/BioGRID) [PMID 29568061, 33961781]; RPS8 (BioGRID) [PMID 33961781]; RPSA2 (BioGRID) [PMID 33961781]; RRP12 (BioGRID) [PMID 33961781]; RRP1B (BioGRID) [PMID 33961781]; RRP7A (BioGRID) [PMID 33961781]; RRP8 (BioGRID) [PMID 33961781]; RRS1 (BioGRID) [PMID 33961781]; RSBN1 (BioGRID) [PMID 33961781]; RSBN1L (BioGRID) [PMID 33961781]; RSL1D1 (BioGRID) [PMID 33961781]; RSL24D1 (BioGRID) [PMID 33961781]; SAP30 (BioGRID) [PMID 33961781]; SAV1 (BioGRID) [PMID 33961781]; SCAF1 (BioGRID) [PMID 33961781]; SDAD1 (BioGRID) [PMID 33961781]; SENP3 (BioGRID) [PMID 33961781]; SET (BioGRID) [PMID 33961781]; SF3B1 (BioGRID) [PMID 33961781]; SIRT6 (BioGRID) [PMID 34244565]; SLFN11 (BioGRID) [PMID 33536335].
ABT1 interacts with SORL1 (BioGRID) [PMID 33961781]; SPEN (BioGRID) [PMID 33961781]; SPOUT1 (BioGRID) [PMID 33961781]; SPTY2D1 (BioGRID) [PMID 33961781]; SRBD1 (BioGRID) [PMID 33961781]; SRP14 (BioGRID) [PMID 33961781]; SRP72 (BioGRID) [PMID 33961781]; SRRM1 (BioGRID) [PMID 33961781]; SRSF1 (BioGRID) [PMID 33961781]; SRSF12 (BioGRID) [PMID 33961781]; SRSF5 (BioGRID) [PMID 33961781]; SRSF6 (BioGRID) [PMID 33961781]; STAU1 (BioGRID) [PMID 33961781, 36232890]; STAU2 (BioGRID) [PMID 33961781]; STK3 (BioGRID) [PMID 33961781]; STK4 (BioGRID) [PMID 33961781]; STRBP (BioGRID) [PMID 33961781]; SURF6 (BioGRID) [PMID 33961781]; SYNE4 (IntAct/BioGRID) [PMID 25416956]; TAF1 (BIND) [PMID 12808131]; TARBP2 (BioGRID) [PMID 33961781]; TBP (HPRD) [PMID 10648625]; TENT4B (BioGRID) [PMID 33961781]; TEX10 (BioGRID) [PMID 33961781]; TFB1M (BioGRID) [PMID 33961781].
ABT1 interacts with THAP12 (BioGRID) [PMID 33961781]; THAP3 (BioGRID) [PMID 33961781]; TOPORS (BioGRID) [PMID 33961781]; TRIM27 (BioGRID) [PMID 33961781]; TRIM41 (BioGRID) [PMID 33961781]; TRIP12 (BioGRID) [PMID 33961781]; TRMT1L (BioGRID) [PMID 33961781]; TRUB2 (BioGRID) [PMID 33961781]; TSPYL2 (IntAct/BioGRID) [PMID 32296183, 33961781]; TTF1 (BioGRID) [PMID 33961781]; TUBA3C (BioGRID) [PMID 33961781]; TUBA8 (BioGRID) [PMID 33961781]; TUT7 (BioGRID) [PMID 33961781]; UBE2O (BioGRID) [PMID 33961781, 34921745]; UPF1 (BioGRID) [PMID 33961781]; URB1 (BioGRID) [PMID 33961781]; URB2 (BioGRID) [PMID 33961781]; USP9X (BioGRID) [PMID 33961781]; UTP25 (BioGRID) [PMID 33961781]; UTP3 (BioGRID) [PMID 33961781]; VANGL1 (BioGRID) [PMID 33961781]; VANGL2 (BioGRID) [PMID 33961781]; WDR36 (BioGRID) [PMID 33961781]; WDR5 (BioGRID) [PMID 33022573]; WDR6 (BioGRID) [PMID 33961781].
ABT1 interacts with YBX1 (BioGRID) [PMID 33961781]; YBX3 (BioGRID) [PMID 33961781]; YTHDC2 (BioGRID) [PMID 33961781]; YTHDF1 (BioGRID) [PMID 33961781]; ZBED4 (BioGRID) [PMID 33961781]; ZBTB11 (BioGRID) [PMID 33961781]; ZBTB24 (BioGRID) [PMID 33961781]; ZBTB47 (BioGRID) [PMID 33961781]; ZC3H10 (BioGRID) [PMID 33961781]; ZC3H18 (BioGRID) [PMID 29298432, 33961781]; ZC3H3 (BioGRID) [PMID 33961781]; ZC3H8 (BioGRID) [PMID 33961781]; ZC3HAV1 (BioGRID) [PMID 33961781]; ZCCHC3 (BioGRID) [PMID 33961781]; ZCCHC9 (BioGRID) [PMID 33961781]; ZCRB1 (BioGRID) [PMID 33961781]; ZFR (BioGRID) [PMID 33961781]; ZKSCAN8 (BioGRID) [PMID 33961781]; ZNF100 (BioGRID) [PMID 33961781]; ZNF107 (BioGRID) [PMID 33961781]; ZNF22 (BioGRID) [PMID 33961781]; ZNF275 (BioGRID) [PMID 33961781]; ZNF316 (BioGRID) [PMID 33961781]; ZNF346 (BioGRID) [PMID 33961781]; ZNF430 (BioGRID) [PMID 33961781].
ABT1 interacts with ZNF483 (BioGRID) [PMID 33961781]; ZNF512 (BioGRID) [PMID 33961781]; ZNF574 (BioGRID) [PMID 33961781]; ZNF629 (BioGRID) [PMID 33961781]; ZNF668 (BioGRID) [PMID 33961781]; ZNF768 (BioGRID) [PMID 33961781]; ZNF770 (BioGRID) [PMID 33961781]; ZNF771 (BioGRID) [PMID 33961781]; ZNF777 (BioGRID) [PMID 33961781]; ZNF865 (BioGRID) [PMID 33961781]; ZRANB1 (BioGRID) [PMID 35944360].